Organism: Homo sapiens
Source: Harmonizome dataset GO Biological Process Annotations 2015
Set type: biological process

Genes (19):
- RIPK1 (receptor interacting serine/threonine kinase 1)
- TRPM7 (transient receptor potential cation channel subfamily M member 7)
- PPIF (peptidylprolyl isomerase F)
- PGAM5 (PGAM family member 5, mitochondrial serine/threonine protein phosphatase)
- PYGL (glycogen phosphorylase L)
- BIRC3 (baculoviral IAP repeat containing 3)
- MAP3K5 (mitogen-activated protein kinase kinase kinase 5)
- MLKL (mixed lineage kinase domain like pseudokinase)
- BIRC2 (baculoviral IAP repeat containing 2)
- FASLG (Fas ligand)
- RIPK3 (receptor interacting serine/threonine kinase 3)
- OGA (O-GlcNAcase)
- MAPK8 (mitogen-activated protein kinase 8)
- TP53 (tumor protein p53)
- CASP1 (caspase 1)
- CYLD (CYLD lysine 63 deubiquitinase)
- DNM1L (dynamin 1L)
- IRF3 (interferon regulatory factor 3)
- TRAF2 (TNF receptor associated factor 2)

Gene set: necrotic cell death
A type of cell death that is morphologically characterized by an increasingly translucent cytoplasm, swelling of organelles, minor ultrastructural modifications of the nucleus (specifically, dilatation of the nuclear membrane and condensation of chromatin into small, irregular, circumscribed patches) and increased cell volume (oncosis), culminating in the disruption of the plasma membrane and subsequent loss of intracellular contents. Necrotic cells do not fragment into discrete corpses as their apoptotic counterparts do. Moreover, their nuclei remain intact and can aggregate and accumulate in necrotic tissues. (Gene Ontology, GO_0070265)
Link: http://amigo.geneontology.org/amigo/term/GO:0070265
